cichorine biosynthetic process
Aspergillus nidulans FGSC A4, Gene Ontology annotations

The chemical reactions and pathways resulting in the formation of cichorine, a secondary metabolite found in some species of fungi.

Identifier: GO:0062032
Synonyms: cichorine anabolism; cichorine biosynthesis; cichorine formation; cichorine synthesis
Parent terms: is a secondary metabolite biosynthetic process; is a phenol-containing compound biosynthetic process
Aspect: biological process
Evidence codes: IDA direct assay; IMP mutant phenotype

Genes annotated directly (7):
- ANIA_06443 (ATP-binding cassette transporter YOR1): involved in, IMP PMID:24244835
- ANIA_06444 (protein cicB): involved in, IMP PMID:24244835
- ANIA_06445 (protein cicC): involved in, IMP PMID:24244835
- ANIA_06446 (protein cicD): involved in, IMP PMID:24244835
- ANIA_06448 (protein pkbA): involved in, IDA PMID:22510154
- cicE: involved in, IMP PMID:24244835
- cicH: involved in, IMP PMID:24244835
